Disease: Angelman syndrome
Species: Rattus norvegicus
Database: Alliance of Genome Resources disease annotations
Description: A syndrome that is characterized by delayed development, intellectual disability, severe speech impairment, and problems with movement and balance.
Identifier: DOID:1932
Synonyms: AS; happy puppet syndrome; puppet children; puppetlike syndrome; UBE3A-RELATED CONDITION
Parent terms: is a chromosomal disease; is a syndrome; is a movement disease; is a Multiple Abnormalities
Evidence codes: IEA electronic annotation; IMP mutant phenotype

Associated genes (3):
- Rnf4 (ring finger protein 4): marker via orthology, IEA based on RNF4 (Hsa)
- Snrpn (small nuclear ribonucleoprotein polypeptide N): implicated via orthology, IEA based on Snrpn (Mmu)
- Ube3a (ubiquitin protein ligase E3A): implicated via orthology, IEA based on UBE3A (Hsa), Ube3a (Dme), Ube3a (Mmu), ube3a (Dre) | implicated, IMP (Ube3a<em1Jue>) PMID:32066685; IMP PMID:32066685
